# PMC7327976-mmc12.xlsx-all ROS-related SGs-gene Symbol ROS1

Organism: Homo sapiens
Source: Enrichr library Rummagene kinases
Set type: gene sets mined from supplementary tables of open-access papers
Resource: https://rummagene.com/

Genes (1096):
ABHD15, ABHD18, ACACB, ACE2, ACP2, ACP3, ACP5, ACYP2, ADAM17, ADAM8, ADAM9, ADAMDEC1, ADAMTS1, ADAMTS15, ADAMTS18, ADAMTS2, ADAMTS3, ADAMTS4, ADAMTS9, ADAMTSL4, ADCYAP1, ADGRA3, ADGRB1, ADGRG1, ADM,
ADPGK, AFP, AGER, AGPS, AGR2, AHSG, AK4, AK4P3, ALAS2, ALCAM, ALG1, ALG1L2, ALPL, AMBP, AMPD1, AMY1A, AMY1B, AMY1C, AMY2A, AMY2B, ANG, ANGPT1, ANGPT2, ANGPT4, ANGPTL2,
ANGPTL3, ANGPTL6, ANK1, ANKDD1A, ANTXR1, ANTXR2, ANXA1, AOAH, AOC1, AOC2, APLN, APOA1, APOA4, APOC2, APOE, APOM, APOO, APOOL, ARB2A, ARSA, ARSB, ARSG, ART5, ASAH1, ASGR1,
ATAD5, ATG2A, ATG5, ATMIN, ATPAF1, ATRN, AUH, B2M, B3GALNT2, B3GLCT, B3GNT3, B3GNT8, B4GALNT4, B4GALT4, B4GALT5, B4GAT1, B9D1, BAG6, BCHE, BCKDHB, BGLAP, BGN, BLTP2, BMAL1, BMP1,
BMP2, BMP5, BMP6, BMP8A, BMP8B, BPIFB1, BST1, C1QA, C1QB, C1QC, C1QL3, C1QTNF1, C1QTNF7, C1QTNF9, C1QTNF9B, C1RL, C2CD2, C3, C5, CALCA, CALR3, CAPG, CARM1, CASP4, CASP5,
CBLN3, CCBE1, CCDC70, CCDC88B, CCER2, CCK, CCL11, CCL13, CCL15, CCL17, CCL18, CCL2, CCL20, CCL22, CCL23, CCL3, CCL3L1, CCL3L3, CCL4, CCL4L1, CCL4L2, CCL5, CCL7, CCL8, CCN1,
CCNL1, CCNL2, CD14, CD200R1, CD200R1L, CD24, CD300A, CD40, CD44, CD48, CD55, CD6, CD80, CDC23, CDC40, CDCP1, CDHR1, CDHR4, CEACAM1, CEACAM21, CEACAM5, CEACAM6, CEACAM7, CELA3A, CELA3B,
CERS1, CES1, CES1P1, CES5A, CFB, CFC1, CFC1B, CFD, CFH, CFHR1, CFHR2, CFP, CGREF1, CHI3L1, CHID1, CHPF2, CHST10, CHST11, CHST4, CHST7, CHSY1, CHSY3, CIAO2A, CKLF, CKMT1A,
CKMT1B, CLCA2, CLCF1, CLN5, CLPX, CMPK1, CNDP1, CNPY2, CNPY4, CNTN2, COASY, COG3, COL12A1, COL14A1, COL17A1, COL18A1, COL19A1, COL1A1, COL24A1, COL26A1, COL3A1, COL4A1, COL4A2, COL4A3, COL4A4,
COL4A6, COL5A2, COL6A1, COL6A2, COL6A3, COL7A1, COL8A1, COL9A1, COLEC11, COLGALT2, COPA, CP, CPB2, CPE, CPQ, CPXM1, CR1, CR1L, CREG1, CRELD1, CRELD2, CRIM1, CRISP2, CRISPLD1, CRLF2,
CSF1R, CSF2RA, CSF3, CSF3R, CST3, CST7, CST8, CTBS, CTHRC1, CTLA4, CTRB1, CTRB2, CTSA, CTSB, CTSC, CTSE, CTSG, CTSH, CTSK, CTSL, CTSS, CTSV, CTSW, CTSZ, CUTA,
CXCL1, CXCL10, CXCL11, CXCL12, CXCL13, CXCL14, CXCL2, CXCL3, CXCL5, CXCL6, CXCL9, CYB5D2, CYP2R1, D2HGDH, DAG1, DAND5, DCN, DDIAS, DDR1, DEAF1, DEFA5, DEFB106A, DEFB106B, DHH, DHRS11,
DHRS13, DHRS4, DHRS4L1, DHRS4L2, DIPK2A, DKK1, DKK2, DKK3, DLG4, DMKN, DNAJB11, DNASE1L1, DPEP1, DPP4, DPP7, DRAXIN, DSCAM, DSE, EBAG9, EBI3, ECM2, EDEM2, EDEM3, EDIL3, EDN1,
EFEMP1, EFNA1, EFNA4, EGFL6, EHF, EHMT2, ELANE, ELN, EMC10, EMCN, EMILIN2, ENAM, ENDOD1, ENDOG, ENHO, ENPP2, ENPP3, ENPP5, ENTPD6, EOGT, EPDR1, EPHA10, EPS15, ERAP1, ERLEC1,
ERLIN2, ERO1B, ERP27, ERP29, ESM1, ESRP1, F10, F12, F13A1, F3, F5, F7, FABP5, FABP5P3, FAM177A1, FAM20A, FAM3A, FAM3C, FAP, FBLN1, FBLN5, FBN2, FCGR3A, FCGR3B, FCMR,
FCN1, FCN2, FCRLA, FCRLB, FETUB, FGF10, FGF18, FGF4, FGF5, FGF7, FGF9, FGFBP1, FGFBP3, FGFR3, FGFR4, FGL1, FGL2, FHOD3, FIBIN, FJX1, FKBP14, FKBP2, FKRP, FLT1, FLT3LG,
FNDC1, FNDC4, FOLR1, FOLR2, FOLR3, FOXRED2, FRZB, FST, FSTL3, FSTL5, FUCA1, FURIN, FXYD3, GABBR1, GABRA2, GALC, GALNS, GALNT1, GALNT6, GATD3, GBA1, GBGT1, GCSH, GDF11, GFOD1,
GFRA2, GGA2, GHDC, GHRH, GKN2, GLA, GLB1L, GLCE, GLIPR1, GLS, GLUD1, GLUD2, GM2A, GNAS, GNPTG, GNS, GOLM1, GORAB, GOT2, GP6, GPC2, GPC4, GPC6, GPI, GPNMB,
GPX3, GPX4, GREM1, GRM5, GRN, GRP, GSDMD, GSN, GUSB, GXYLT1, H6PD, HAMP, HAPLN2, HBEGF, HEG1, HEXB, HGF, HHIP, HMCN1, HMGB1, HMGB2, HMGCL, HNRNPA2B1, HP, HPR,
HPSE, HPSE2, HRG, HS2ST1, HS3ST1, HS6ST1, HSD17B11, HSD17B13, HSP90AB1, HSP90AB3P, HSPA5, HTRA1, HTRA4, HYAL3, IAPP, IDS, IFI27, IFI27L1, IFI27L2, IFI30, IFNA1, IFNA10, IFNA13, IFNA14, IFNA16,
IFNA17, IFNA2, IFNA21, IFNA4, IFNA5, IFNA6, IFNA7, IFNA8, IFNAR2, IGF1, IGFBP1, IGFBP2, IGFBP4, IGFBP5, IGFBP6, IGFBP7, IGFLR1, IGIP, IGLL1, IGLL5, IL10, IL11, IL12A, IL13RA1, IL15,
IL17A, IL17RA, IL17RB, IL18BP, IL18R1, IL1A, IL1B, IL1R1, IL1RAP, IL1RN, IL23A, IL25, IL33R, IL4R, IL6R, IL6ST, IL7R, ILDR1, INHBA, INHBB, INHBE, IRAK3, ISLR, ITFG1, ITGA4,
ITGBL1, ITIH3, ITIH5, ITM2B, JAM3, JCHAIN, JMJD8, KARS1, KAZALD1, KDM1A, KDM6A, KDR, KIFC2, KIR2DL1, KIR2DL2, KIR2DL3, KIR2DL4, KIR2DL5A, KIR2DL5B, KIR2DP1, KIR2DS1, KIR2DS2, KIR2DS3, KIR2DS4, KIR2DS5,
KIR3DL1, KIR3DL2, KIR3DL3, KIR3DP1, KIR3DS1, KL, KREMEN2, KRT10, LACTB, LAD1, LAIR1, LAIR2, LALBA, LAMA3, LAMA4, LAMA5, LAMB3, LAMC1, LAMC2, LARGE2, LAT, LBP, LCORL, LEAP2, LEFTY1,
LEPR, LFNG, LGALS1, LGALS3, LGALS3BP, LGALS9, LGALS9B, LGALS9C, LGI2, LGI3, LGMN, LIF, LIFR, LILRA1, LILRA2, LILRA3, LILRA4, LILRA5, LILRA6, LILRB1, LILRB2, LILRB5, LIME1, LIPA, LIPC,
LIPF, LNPEP, LOXL1, LOXL4, LPL, LRG1, LRP8, LRRC17, LTBP2, LTBP3, LTBP4, LUM, LVRN, LY6H, LY86, LYG2, LYPD1, LYPD6, LYZ, LYZL6, MALSU1, MAN2B2, MANBA, MANEAL, MAP3K9,
MASP1, MATN2, MATR3, MAU2, MAZ, MCCC1, MCEE, MCF2L, MCFD2, MDK, MEST, METRN, METRNL, METTL17, MEX3C, MFAP2, MFAP3, MFAP3L, MFAP4, MGAT3, MGAT4A, MGP, MIA3, MICOS10-NBL1, MINPP1,
MMP10, MMP12, MMP13, MMP16, MMP2, MMP24, MMP25, MMP8, MMP9, MMRN2, MR1, MRPL21, MRPL24, MRPL35, MRPL55, MRPS14, MRPS22, MSLN, MSRA, MSRB2, MSRB3, MTHFD2, MTMR14, MTTP, MTX2,
MUC1, MUC13, MUC16, MUC4, MXRA7, MYDGF, MYL1, MYOC, MZB1, NAA38, NAAA, NAGA, NAGLU, NAMPT, NAPSA, NBL1, NCAM1, NDFIP1, NDNF, NDUFB5, NDUFS8, NECTIN1, NECTIN4, NELL1, NETO1,
NFE2L1, NFE2L3, NGEF, NGF, NGLY1, NID2, NLRP3, NME1, NME3, NMS, NOA1, NPC2, NPFFR2, NPNT, NPPB, NPTX1, NPY, NRCAM, NRG1, NRG3, NRP1, NRP2, NT5C3A, NT5DC3, NTN4,
NUCB2, NUDT9, NUP155, NXPH1, NXPH2, OCLN, OLFM1, OLFM2, OLFM4, OLFML2B, OLFML3, OOSP2, OPCML, ORM1, ORM2, OS9, OSCAR, OSM, OSMR, P3H2, P3H4, P4HA2, P4HA3, PAM, PAMR1,
PAPLN, PAPPA, PAPPA2, PATE3, PCCB, PCDH12, PCOLCE2, PCSK1, PCSK2, PCSK5, PCSK6, PCSK9, PCYOX1, PCYOX1L, PDCD6IP, PDF, PDGFA, PDGFB, PDGFC, PDGFD, PDGFRA, PDGFRL, PDIA5, PDIA6, PDZD11,
PDZD2, PDZD8, PF4, PF4V1, PGAM5, PGF, PGLYRP4, PHLPP1, PI15, PIANP, PIBF1, PIGK, PIGR, PIGT, PIK3AP1, PILRB, PLA1A, PLA2G12A, PLA2G12B, PLA2G15, PLA2G2D, PLAT, PLAU, PLAUR, PLBD1,
PLBD2, PLOD1, PLTP, PLXDC1, PLXNB1, PMEPA1, PNLIP, PNOC, POFUT2, POFUT4, POGLUT1, POGLUT2, POLL, POSTN, PPIA, PPT1, PPT2, PRADC1, PRAP1, PRB1, PRB2, PRB3, PRB4, PRDX4, PRELP,
PRG4, PRH1, PRH2, PRKCSH, PRNP, PROK2, PROS1, PRRT3, PRRT4, PRSS1, PRSS2, PRSS22, PRSS3, PRSS3P2, PRSS57, PRTN3, PRXL2A, PSG1, PSG3, PSG4, PSG6, PSG7, PSG8, PSG9, PTEN,
PTGDS, PTGS2, PTH, PTN, PTPRC, PTPRCAP, PTPRD, PTPRF, PTPRJ, PTPRO, PTPRZ1, PTX3, PVR, QPCT, QSOX1, RAPGEF5, RARRES1, RARRES2, RASA2, RBP4, RCN2, RDH11, RDH13, RDH5, RETNLB,
RGCC, RNASE2, RNASE3, RNASE4, RNASE6, RNASEH1, RNF150, RNPEP, RSF1, RSPO2, RSPO3, RTN4RL2, S100A13, S100A8, S100A9, SAA1, SAA2, SAP30, SARM1, SCGB1A1, SCPEP1, SCRG1, SCUBE3, SDC1, SDCBP,
SDF2L1, SDHAF4, SECISBP2, SEMA3A, SEMA3B, SEMA3C, SEMA3D, SEMA3E, SEMA6D, SERPINA1, SERPINA6, SERPINB2, SERPINE2, SERPING1, SERPINI1, SFN, SFRP1, SFTPA1, SFTPA2, SFTPC, SFTPD, SIAE, SIGLEC1, SIGLEC10, SIGLEC11,
SIGLEC16, SIGLEC24P, SIGLECL1, SIL1, SIRPD, SLAMF1, SLC25A25, SLC8A1, SLIT2, SLIT3, SLURP1, SMIM7, SMPDL3A, SMPDL3B, SNCA, SNTB1, SNTB2, SOD3, SORL1, SPARCL1, SPATA20, SPINK2, SPINK8, SPINT1, SPON1,
SPON2, SPP1, SPRN, SRGN, SRPX, SRPX2, ST3GAL1, ST3GAL3, ST6GAL1, ST6GALNAC5, ST6GALNAC6, ST8SIA2, ST8SIA4, STC2, STOML2, STX1A, SUCLG1, SUMF1, SUSD1, SUSD4, SVBP, SVEP1, SYAP1, SYCN, TAFA1,
TAFA5, TAGLN2, TCN2, TCTN1, TCTN3, TDP2, TENT5B, TEX264, TFPI, TGFA, TGFB2, TGFBI, TGFBR3, THBS2, THEM6, THSD4, TIMP1, TIMP2, TIMP3, TINAG, TINAGL1, TINF2, TLL1, TLR3, TLR4,
TMEFF2, TMEM108, TMEM87A, TMPRSS2, TNC, TNF, TNFAIP6, TNFRSF18, TNFRSF1A, TNFRSF1B, TNFSF10, TNFSF11, TNFSF13B, TNFSF14, TNXA, TNXB, TOR1A, TOR1B, TOR3A, TPP1, TPST1, TPST2, TRABD2B, TREM1, TREML4,
TRIM24, TSKU, TTR, TUFT1, TULP1, TULP3, TWSG1, TXN, TXNDC12, TXNDC16, TXNDC5, UCN, UCN2, UCN3, UGGT2, UMOD, USP11, USP3, UTS2, UTY, UXS1, VCAN, VEGFA, VEGFB, VGF,
VNN1, VPREB3, VSTM2A, VWF, WDR81, WFDC12, WFDC2, WFDC8, WNT10A, WNT10B, WNT11, WNT2, WNT5B, WNT6, WNT7A, WNT7B, WNT9A, XPNPEP2, XYLT1, YBX1, ZP3

Study: PMC7327976
